# vitamin D 24-hydroxylase activity

Organism: Homo sapiens
Source: Gene Ontology annotations
Aspect: molecular function
Evidence codes: IDA direct assay; IEA electronic annotation

Catalysis of the hydroxylation of C-24 of any form of vitamin D.

Genes annotated directly (3):
- CYP1A1 (cytochrome P450 family 1 subfamily A member 1): enables, IDA PMID:15546903
- CYP24A1 (cytochrome P450 family 24 subfamily A member 1): enables, IEA
- CYP3A4 (cytochrome P450 family 3 subfamily A member 4): enables, IDA PMID:15546903

Identifier: GO:0070576
Parent terms: is a steroid hydroxylase activity
Child terms with annotated genes: 25-hydroxycholecalciferol-24-hydroxylase activity (1); 1-alpha,25-dihydroxyvitamin D3 24-hydroxylase activity (1)
